# phospholipid binding

Organism: Aspergillus nidulans FGSC A4
Source: Gene Ontology annotations
Aspect: molecular function
Evidence codes: IBA biological aspect of ancestor; IEA electronic annotation

Binding to a phospholipid, a class of lipids containing phosphoric acid as a mono- or diester.

Genes annotated directly (1):
- ANIA_04963 (formin-binding protein HOF1): enables, IBA; IEA

Genes annotated directly: enables, IEA (6):
- ANIA_02756 (protein slaB)
- ANIA_02766 (1-phosphatidylinositol-4-phosphate 5-kinase)
- ANIA_05224 (ENTH domain protein)
- ANIA_05579 (membrane morphogenesis protein VPS13)
- ANIA_05829 (putative nuclear migration protein)
- apsA (protein apsA)

Genes annotated directly: enables, IBA (5):
ANIA_03821, ANIA_04499, ANIA_01157, ANIA_08404, ANIA_03696

Further genes annotated to more specific terms (30):
- ANIA_07037 (ESCRT-II subunit protein VPS36)
- atg2 (protein atg2)
- sho1 (osmosensor SHO1)
- ANIA_10594 (sorting nexin-3)
- ANIA_00837 (putative gelsolin repeat protein)
- ANIA_06304 (Sin1 family protein)
- ANIA_02224 (retromer subunit VPS17)
- ANIA_03147 (GLTP domain-containing protein)
- ANIA_00861 (autophagy-related protein 27)
- exo70
- ANIA_01462 (cytoskeletal protein-binding protein SLA1)
- mvp1 (sorting nexin Mvp1)
- pfy1 (profilin)
- ANIA_01093 (dynamin-related GTPase MGM1)
- ANIA_01606 (annexin)
- atg8
- npc2
- uncA (kinesin-3 motor protein uncA)
- ANIA_00462 (GTP-Rho binding exocyst subunit SEC3)
- rcoA (protein rcoA)
- snx41
- vps27 (ESCRT-0 subunit protein VPS27)
- anxc4 (annexin ANXC4)
- ANIA_02427 (annexin)
- atg18
- adaB (chromatin-binding transcription regulator ADA2)
- ANIA_05705 (GOLPH3/VPS74 family protein)
- hsv2
- ANIA_01357 (choline-phosphate cytidylyltransferase)
- ANIA_04406 (putative integral ER membrane protein Scs2)

Identifier: GO:0005543
Parent terms: is a lipid binding
Child terms with annotated genes: phosphatidylserine binding (7); calcium-dependent phospholipid binding (3); 1-phosphatidylinositol binding (1); phosphatidylethanolamine binding (1); phosphatidylcholine binding (2); phosphatidic acid binding (1); phosphatidylglycerol binding (1); phosphatidylinositol phosphate binding (23); ceramide 1-phosphate binding (1)
